GO term: nuclear membrane reassembly
Species: Saccharomyces cerevisiae S288C
Database: Gene Ontology annotations
Description: The reformation of the nuclear membranes following their breakdown in the context of a normal process.
Identifier: GO:0031468
Parent terms: is a membrane assembly; is a nuclear membrane organization
Child terms with annotated genes: mitotic nuclear membrane reassembly (1)
Aspect: biological process
Evidence codes: IBA biological aspect of ancestor; NAS non-traceable author statement

Genes annotated directly (4):
- SNF7 (ESCRT-III subunit protein SNF7): involved in, IBA
- VPS20 (ESCRT-III subunit protein VPS20): involved in, IBA
- VPS4 (AAA family ATPase VPS4): involved in, NAS PMID:26040713
- VPS60 (Vps60p): involved in, IBA

Complexes and other annotated entities (1):
- VPS4 complex: involved in, NAS PMID:26040713

Further genes annotated to more specific terms (1):
CHM7
